Organism: Homo sapiens
Source: Probes & Drugs

Targets (11):
- ALDH1A1 (aldehyde dehydrogenase 1 family member A1): biochemical pActivity 4.4
- FBXO3 (F-box protein 3): biochemical pActivity 5.4
- FFP: biochemical pActivity 4.4
- GAA (alpha glucosidase): biochemical pActivity 5.0
- KDM4E (lysine demethylase 4E): biochemical pActivity 4.45
- KMT2A (lysine methyltransferase 2A): biochemical pActivity 4.5
- MAPT (microtubule associated protein tau): biochemical pActivity 4.55
- MEN1 (menin 1): biochemical pActivity 4.5
- SKA: biochemical pActivity 5.06
- TGR: biochemical pActivity 5.25
- USP2 (ubiquitin specific peptidase 2): biochemical pActivity 4.55

Compound: PD229894
